# LevR – Levan and Fructose iModulon

Organism: Bacillus subtilis 168
Source: iModulonDB, dataset nicolas
Method: independent component analysis of an RNA expression compendium
Expression variance explained: 0.21%

Member genes:
- sacC (BSU_27030): levanase [Carbohydrate transport and metabolism]
- S1019 (new_2760077_2760232_c): intergenic region
- levG (BSU_27040): fructose-specific fructose-specific [[category|SW 1.2.2|PTS]], EIID component [Carbohydrate transport and metabolism]
- levF (BSU_27050): fructose-specific [[category|SW 1.2.2|PTS]], EIIC component [Carbohydrate transport and metabolism]
- levE (BSU_27060): fructose-specific [[category|SW 1.2.2|PTS]], EII component [Carbohydrate transport and metabolism]
- levD (BSU_27070): fructose-specific [[category|SW 1.2.2|PTS]], EIIA component [Carbohydrate transport and metabolism]

Regulator: LevR
Function: Fuctose uptake and phosphorylation, degradation of the exopolysaccharide levan into fructose
Category: Carbon
Overlap with the known regulon: precision 100%, recall 100%
